urease activator activity
Arabidopsis thaliana, Gene Ontology annotations

Increases the activity of urease by promoting the incorporation of nickel into the active site.

Identifier: GO:0018237
Synonyms: urease activase activity
Parent terms: is a enzyme activator activity
Aspect: molecular function
Evidence codes: IBA biological aspect of ancestor; IDA direct assay; IMP mutant phenotype

Genes annotated directly (3):
- URED (urease accessory protein D): enables, IMP PMID:16244137; IBA
- UREF (urease accessory protein F): enables, IMP PMID:16244137; IBA
- UREG (urease accessory protein G): enables, IMP PMID:16244137; IBA

Complexes and other annotated entities (1):
- Urease activation complex: enables, IDA PMID:16244137
